Organism: Mus musculus
Source: miEAA, GO Annotations indirect mature

microRNAs (73):
mmu-miR-297a-5p, mmu-miR-30d-5p, mmu-miR-7001-3p, mmu-miR-34a-3p, mmu-miR-669m-5p, mmu-miR-541-5p, mmu-miR-3064-3p, mmu-miR-466i-5p, mmu-miR-669c-3p, mmu-miR-1962, mmu-miR-377-3p, mmu-miR-466k, mmu-miR-132-3p, mmu-miR-693-3p, mmu-miR-30b-5p, mmu-miR-19a-3p, mmu-miR-494-3p, mmu-miR-669n, mmu-miR-19b-3p, mmu-miR-466h-5p, mmu-miR-29a-3p, mmu-miR-362-3p, mmu-miR-125b-5p, mmu-miR-3090-3p, mmu-miR-212-3p,
mmu-miR-205-5p, mmu-miR-670-5p, mmu-miR-466j, mmu-miR-1955-5p, mmu-miR-329-3p, mmu-miR-340-5p, mmu-miR-712-5p, mmu-miR-466f-3p, mmu-miR-17-5p, mmu-miR-30a-5p, mmu-miR-384-5p, mmu-miR-466l-5p, mmu-miR-149-5p, mmu-miR-26a-5p, mmu-miR-210-3p, mmu-miR-466d-5p, mmu-miR-1b-5p, mmu-miR-5107-5p, mmu-miR-665-3p, mmu-miR-3058-5p, mmu-miR-223-3p, mmu-miR-465a-3p, mmu-miR-693-5p, mmu-miR-324-3p, mmu-miR-30e-5p,
mmu-miR-466q, mmu-miR-465b-3p, mmu-miR-758-3p, mmu-miR-466n-5p, mmu-miR-301b-3p, mmu-miR-182-5p, mmu-miR-3076-5p, mmu-miR-465c-3p, mmu-miR-181a-5p, mmu-miR-3089-5p, mmu-miR-351-5p, mmu-miR-485-5p, mmu-miR-15a-5p, mmu-miR-1199-5p, mmu-miR-574-5p, mmu-miR-125a-5p, mmu-miR-30c-5p, mmu-miR-466m-5p, mmu-miR-879-5p, mmu-miR-342-3p, mmu-miR-466i-3p, mmu-miR-9-5p, mmu-miR-467f

microRNA set: response to starvation (GO:0042594)
